nemaline myopathy 5B
Homo sapiens, Rat Genome Database disease ontology annotations

A nemaline myopathy that has material basis in autosomal recessive inheritance of a homozygous or compound heterozygous mutation in the TNNT1 gene on chromosome 19q13, with childhood onset.

Identifier: DOID:0081374
Synonyms: NEM5B; NEMALINE MYOPATHY 5B, AUTOSOMAL RECESSIVE, CHILDHOOD-ONSET
Parent terms: is a autosomal recessive disease; is a nemaline myopathy 5
Evidence codes: IAGP association of genotype and phenotype

Genes annotated directly (1):
- TNNT1 (troponin T1, slow skeletal type): IAGP from ClinVar; IAGP from OMIM; IAGP from ClinVar PMID:25741868
